# sodium-independent organic anion transport

Organism: Rattus norvegicus
Source: Gene Ontology annotations
Aspect: biological process
Evidence codes: IBA biological aspect of ancestor; IDA direct assay; ISO sequence orthology

The directed, sodium-independent, movement of organic anions into, out of or within a cell, or between cells, by means of some agent such as a transporter or pore.

Genes annotated directly (8):
- Slc22a19 (solute carrier family 22, member 19): involved in, IDA PMID:16079298
- Slc22a30 (solute carrier family 22 member 30): involved in, ISO
- Slc22a4 (solute carrier family 22 member 4): involved in, IDA PMID:10825452
- Slc22a6 (solute carrier family 22 member 6): involved in, IDA PMID:9228014; ISO
- Slc22a7 (solute carrier family 22 member 7): involved in, IDA PMID:9650585
- Slc75a1 (solute carrier family 75 member 1): acts upstream of or within, ISO | involved in, IBA
- Slco1a4 (solute carrier organic anion transporter family, member 1a4): involved in, IDA PMID:9294213; IBA
- Slco1a8 (solute carrier organic anion transporter family, member 1a8): involved in, IDA PMID:8702823; IBA

Genes annotated directly: involved in, IBA (14):
Slco3a1 Slco1a6 Slco1a1 Slco4a1 Slco6d1 Slco2b1 Slco2a1 Slco4c1 Slco6c1 Slco6b1 Slco1c1 Slco1a5 Slco5a1 Slco1b2

Identifier: GO:0043252
Parent terms: is a transmembrane transport
